FOXM1 (forkhead box M1) (part 2 of 6)
Homo sapiens, GTRD 20.06

Method: at least one ChIP-seq meta-cluster of the factor in the promoter, -1000 to +100 bp from the transcription start site

Bound genes, continued:
KBTBD8 DTNA ELF2 ENSG00000272282 IGFLR1 ZNF721 PPIC AC008443.4 ENSG00000168852 RXFP4 Metazoa_SRP DNA2 CDC45 AC087190.2 LRRC74B SLC10A7 SLC39A9 G0S2 UBA6 ENSG00000263293 POLR2D PLD3 LYPLA1 ADK WSB2
PHKB LOC124904767 GNG11 ZNF57 PYGM AC092327.2 PANK1-AS1 MED17 SF3B4 SNED1 SYBU RPUSD1 VPS9D1-AS1 ENSG00000225727 ITCH ENSG00000235501 ENSG00000213761 AC005696.1 MSGN1 EGLN2 ENSG00000267477 DOCK4 EML3 MAB21L4 NDUFA6
LSM12 DUSP10 AC093627.7 COL9A2 MUC13 NEK2-DT RNU2-4P AC078883.2 APEX2 TRAJ32 DNAJB5-DT SRA1 ENSG00000174840 IFT46 CCDC47 RAPGEF3 ZNF292 AC004542.1 TMEM80 AC007834.1 HNRNPA3 CTSC LINC00472 PDPR ENSG00000180385
PPP4R1 LINC00856 TOMM7 USP46-DT ENSG00000249305 SNAPC2 CLPB BMP8B PBX1 ENSG00000268790 PGK1 DPH7 LRRC2-AS1 ENSG00000250651 MT-TV PSMA3 FPGT GNA11 ENSG00000213228 AC125613.1 MTMR11 GRM8 SACM1L ENSG00000239569 PSME4
ZNF79 PCDHA8 ENSG00000250264 ADD3 ZNF16 SETD5 ENSG00000254678 SPG21 TVP23B ENSG00000272438 PAPSS1 SYN3 KCNQ1OT1 BHLHE40-AS1 AC009309.1 KIF20A SNORA16A MRM3 ELF1 SEMA4F AL358613.2 LAMTOR5 RELL1 SCNN1G VPS16
PDZRN3 SCAMP1-AS1 SPIDR LOC124900339 ZNF789 PABIR1 GFRA3 VPS18 SPTA1 TEX19 ITFG2-AS1 ABCB6 AC017104.1 LOC645967 BCL9 TPM3P9 KHDC1 RANBP1 AKT1S1 ATP13A3 LINC01132 CDCA7L ABHD5 ARL5B AKNAD1
TMEM254 MELTF-AS1 TNS3 LDHD ZNF574 ZNF557 RNU6-628P MATN1-AS1 B3GNT2 NDRG1 LINC01537 SP110 LINC02846 ROPN1B BRAT1 HMSD CCDC177 IQCC VPS41 SYPL1P2 AL049597.2 RPS28 MTND1P9 CCDC191 ZNF8-DT
ENSG00000241143 HSPB8 MRPL50 AP4E1 MIR548Z LINC02889 AL135818.2 AC131212.1 ENSG00000248235 ZBTB40 CWC27 MIR1302-4 AZIN2 AL049812.2 DZIP1L AP4M1 ENSG00000219993 SRCAP-AS1 LINC02963 ENSG00000273189 DTD1 ENSG00000280022 ENSG00000239828 SSH1 ENSG00000221753
TCF12 TSPAN9 AIRIM MON1A ATG4C STRN4 OGFOD2 MRO COPZ1 USP37 ZNF791 ACSL6 FAM43A MANF ITGA9 KCNK12 SMIM1 CACNG8 MIR1251 ARL14EPP1 IFT140 C16orf95 ENSG00000275033 SRP9 TLE2
EIF3B MIR4767 ENSG00000247993 NF2 SLC35A3 SNHG25 CHKB CFDP1 BBS10 OBI1 ENSG00000280365 AC025165.5 ENSG00000272822 JMJD8 JPT1 GAA SNORA9 S100A16 PTCH1 ENSG00000283635 AC025580.3 EAPP ENSG00000235084 ABRACL AC009271.1
LGALSL RNY4 LINC00365 TMEM128 SHMT1 RBM18 LETMD1 CCDC9 CRISP1 IFRD1 PBXIP1 UBA7 AIP IRF3 SCARNA20 H2AC15 FMNL2 GMFB YARS2 AC138811.1 ARPP21 LINC02872 HIKESHI ZNF527 AGPAT3
RPL18P4 CHD2 LINC02057 COQ6 AKAP13 ZNF134 URI1 CPSF7 ENSG00000225760 MYH9 PRMT2 COX6A1 ENSG00000270136 PLPBP ATRN ENSG00000216324 FAM161B ENSG00000245552 RETSAT AC092117.1 NEURL1 ULK1 SCAT1 ZEB1-AS1 EIF4H
SLC25A6 LINC01844 DDAH1 THAP2 MFAP2 SUGP1 NECTIN1 PGM1 ZGRF1 CDNF TCIM MIR3929 FAAH2 USH1G ZNF524 UNC80 ENSG00000227775 AC016722.3 IMPA2 SEC24D MINAR1 ATOSB ENSG00000234509 RN7SL817P LIMD2
ZBTB4 SNX18 MYO6 HOXA13 ZFYVE19 SNORD26 AC018653.1 ENSG00000237863 H3C1 ZC3H3 AGGF1P6 DOP1B XRCC1 RNF213 ALDH6A1 MRPL18 AXIN2 ZNF322 DOLK RNA5SP113 MAP2K2 JOSD2 RNU7-27P STEEP1 SP7
TRIM2 PADI1 SH2B1 PACS1 TOP2A RCOR2 PLK1 AFAP1L1 MAP3K8 NET1 FPGT-TNNI3K PKD1 DNAJA1 EFEMP2 GNL3L RN7SL1 KANTR SERPINB5 NBPF26 KIF9 MUC12-AS1 FLRT3 PTGDS NT5C2 MDH1B
SMIM14 MIR373 ENSG00000244167 AC012291.2 RCAN3 IL9R RNF144A LAMB3 ENSG00000283619 ENSG00000145391 ACAD11 ENSG00000236200 AFTPH ACP6 ENSG00000265758 THAP9 AC010973.2 AC010425.1 UIMC1 RTL5 ZDHHC4 AL023806.1 ITPA TMEM43 RIC8A
ATF2 ENSG00000271888 CHTOP BICRA-AS2 STX18-AS1 WWP2 BOD1L1 ENSG00000257355 RTF2 WDR45B C17orf75 TENT5A SH3TC2 RTL10 LSM10 COL28A1 SLITRK6 CCSAP JARID2-AS1 TDP1 CDK20 MRPL37 UBTF LINC02800 ENSG00000279394
ENSG00000233270 AC004069.1 RNU4-38P ZNF543 KU-MEL-3 ZBTB38 CEP44 AC055811.1 VPS52 TMEM39A AADAT MYCBP2 ZNF316 ARPC3 CASS4 SMPD2 HM13-IT1 APBA3 MTREX CBX5 AC080013.5 ZNF692 RNU6ATAC32P MRPL49 FNDC3B
SNX29P2 DBN1 EFCAB10 MIR3934 AC008413.2 TRA2B APLP2 MXD4 ENSG00000253552 STX5-DT ENSG00000241228 HDGF RNU7-124P RAF1 VAC14 FEZF1-AS1 ENSG00000236405 RN7SL749P AC008268.1 SARNP SYT14 RPL3P4 MGC16275 GINS2 TTYH3
TSSC2 SNTN CSTF3 ENSG00000260213 LPCAT2 ENSG00000258999 LRRFIP2 FOXJ3 CBFA2T3 HIGD1AP13 ENTPD1-AS1 RNF168 MEGF6 RNU6-197P LINC03013 ENSG00000280351 LOC124900217 KCNN4 ENSG00000279827 BMPR1B ASL KRT19P2 PRRC2B TOLLIP CHRNE
KLF17P2 NELFA STK17A RNU6-566P SIPA1L3 NUP37 SGCD TMEM37 FAM120AOS MAP3K2-DT MIR4256 CDK2AP1 ENSG00000231154 ZNF324 SEC1P PTPN3 IL18R1 SLC38A2 NBAS PCBD2 LINC00885 MARK1 LOC124903670 PGD CAPNS1
SH2D7 ENSG00000278050 KMT5B ADCY5 RCCD1 RABL2B RPS4XP12 VEGFA ATP2A1-AS1 MACO1 DDX23 ENSG00000223679 ZNF283 GPR176 MIR4482 HTR1A AC009320.1 VEZF1 LINC00937 PITPNA CRELD2 APRT PCDHB5 AL662844.4 AP1S1
AC093732.2 CD47 NIPSNAP3B LINC01353 MIR4645 LZIC TSR2 H1-9P PREP DLG4 DHFR IGBP1 CIDEB ADGRF5 AC005785.1 ENSG00000250914 ZMYND19 RPS7P11 TYW5 CEBPD PTPRJ ENSG00000251682 MED27 NBEAL1 P3H1
KIAA0408 PAK2 ENSG00000245468 SRC SAR1A SNAI3-AS1 MBD5 KLHDC3 IRGQ CCDC82 CRTAC1 AL161421.1 RANBP9 CCDC88C-DT ENSG00000275038 ENSG00000169093 SYNE1-AS1 ENSG00000270607 VMA12 PHB1 CGGBP1 UBE2A RNU6-560P OLFML3 CAMLG
ENPP4 ZDHHC3 LINC01169 RNU6-1138P TMEM30A-DT SLC36A4 DLG2 TIMCC LZTS3 BTN2A3P H2BC20P HRH1 FAM24B AC242426.3 INTS8 CES5A AC022154.1 ATL3 RBAK ATG16L2 AC011468.5 RNU6-218P GPR183 SRSF11 HSF2BP
ZFP91 RELB ENSG00000279114 WARS2 SNORD32A DST AL133304.1 LINC00460 ENSG00000268869 ENSG00000238290 TRAJ12 PISD MPZL3 B3GLCT NDUFA9 RNU6-2 SWI5 ZBTB17 ENSG00000269014 ZNF512 NSD3 ZNF726 NRBP2 KICS2 SMAGP
TFIP11-DT ENSG00000120341 NUTM2A-AS1 BPHL UBE3D MIR4638 NR2F6 RN7SKP119 FBXO24 AP005137.2 COCH ENSG00000259088 ENSG00000229862 AC018442.2 ENSG00000230313 ENSG00000223478 LINC01694 STAT1 LOC100128059 ENSG00000254791 SNORA57 H2BC5 THRA IRF2-DT RPS12
HNRNPUL2-BSCL2 TMEM120A MIR3681HG SYNPO2 ACTA2 ZBTB26 ENSG00000225979 CPQ CNTN3 DOHH AC007375.3 UQCC5 MAGEA12 MIR5695 RPL23AP79 C8G SMYD3 HTR5A KASH5 LAS1L RPS13P4 AC123595.1 HINFP AC009560.1 TRAV41
BFSP2 MRPL32 PIERCE2 AC005920.1 GBP2 TMEM94 AMOTL1 PIWIL2 IFT57 CAPRIN2 SNORA71D ENSG00000278020 DEGS1 ENSG00000237861 ENSG00000251151 CHRNA5 SELL NEK3 ENSG00000253415 HTRA2 ENSG00000279063 MAP2K4P1 NOL3 MAP7D1 CCDC13-AS1
ENSG00000260209 OSCP1 AC112220.2 NACC2 STAG3L4 CFAP58 RPAP2 ZNF189 ENSG00000245322 GTF2F2 ENSG00000174325 XPC CRYBG1 RBBP4P2 ENSG00000253234 SCFD2 ZC3H18 CSNK1G2 ENSG00000276991 TNFSF13 ENSG00000279789 ENSG00000243501 IRX3 ENSG00000272525 NUB1
LRP4-AS1 RAB7B BACE1 TGFA SMG8 TMEM243 NOL12 PNPLA7 SCTR-AS1 PIK3AP1 RAB3IL1 PLAAT2 FBXO3 PDAP1 FER1L4 HOMER2 CTSZ COPS5P2 PRKCA AC114488.3 OPTN ZNF138 NUP153 CXCL12 CISD2
ENSG00000252211 PARP16 BMP2K-DT LINC02331 CRIM1 ENSG00000279600 RHOQ CSKMT TP53 ATP6V0E2 ALG8 PPP1R8 ZNF461 UNC119 ACLY PIH1D2 PLXNB2 UBE2V1 ENSG00000197912 CCNK LOC124900429 TAF2 HAUS7 ENSG00000258114 RN7SL784P
BOLA3-DT NLRC5 AL355076.2 RBM7 MGAT2 AAGAB ENSG00000279378 ENSG00000253702 ISG15 SNORD42B SNX21 PSMD3 LOC107984948 KHNYN LMNTD2 LOC105372710 STXBP4 TP53TG1 ZNF274 WAPL ENSG00000231468 ROBO2 SVIL RDH11 LINC01315
SLC35A1 ENSG00000217643 LRIG2 RNF103 RAD9A LPGAT1 LRRC1 SCRN2 CNN3 RNF222 MIR3622B CPEB3 PWWP3A AC124276.1 S100A1 EGR3 HSPB9 ENSG00000280331 LONRF3 LBH AC022146.2 ZNF205 AC022784.3 TIMM17A GSC
HDAC11 LOC124900270 PEDS1 SUGT1 LINC00957 LINC-PINT AC131235.3 TCP11L1 UBB RABGAP1 ERLIN1 SSNA1 PRKRA NIPSNAP2 SCD ENSG00000279962 NCAM1-AS2 LOC100421622 BTNL12P LINC02410 ACYP1 ZFAS1 BEND6 SUMO3 RN7SL187P
SHPK RPF2 RAB4B TAS2R2 ENSG00000230284 CARD19 SCAI PSMC1 IL17REL ACOT9 HEATR6 MAU2 MARCKSL1 SPATA33 LOC112268032 TPX2 KLF2 BCRP2 ENSG00000237301 PREB SLC12A5-AS1 ENSG00000217801 RRP7A UFD1 HEMK2
DENND3-AS1 SRRT SNORA48 NRF1 AC004908.2 ENSG00000281311 AL391069.1 LINC00463 PBOV1 AK2 SKAP1 RAB11B-AS1 MTFR1L CFAP210 ENSG00000270008 MAPRE1 RRS1 SLC25A13 TMED3 SRFBP1 KRT4 ENSG00000276958 ENSG00000230201 GDF9 GSDMD
CAAP1 SNORD114-25 MUS81 TTBK2 ENSG00000241146 SLC13A1 TAS2R9 RESF1 GPR39 RPS6KA3 Telomerase-vert MAPK14 KCMF1 MAP2K6 GCOM1 TMPO-AS1 STX10 ENSG00000273217 POMZP3 CCDC12 AC217774.2 SPATA17 AC018761.2 LARS2 LINC01886
SLCO2B1 ACAD8 LTK MIR4727 WDFY3-AS2 CEP128 DMXL1 ZMYND11 LOC124901122 CCPG1 LPCAT3 PDCD6 ENSG00000273432 PCGF6 WIPF1 ZNF697 RNU6-1327P CCDC15 ENSG00000269352 PACS2 FRAT2 CHRD BRD7 ENSG00000279250 PRAF2
ENSG00000254893 PLEKHM3 SPACA9 AURKC ENSG00000204121 ZCCHC4 AC087623.2 NTPCR KRT27 ZNF540 IGDCC4 TTC39C RPL3P8 SEPTIN7 AL645608.1 RPL23 ARHGEF12 DENND4C VAV3 CSPG4 ENSG00000253912 RPS3 AC004771.4 RAB37 LINC03052
MIA3 MRPL4 SNHG1 TMPRSS7 TEDC1 NLRP1 ANKLE2 SNUPN SCAND1 ENSG00000268186 G2E3-AS1 ASXL1 KEAP1 ENSG00000201533 ENSG00000235763 BAX NIN NAMPT-AS1 SLAMF6 SMCO1 HOXC4 LINC02965 KIF26B ENSG00000256073 ADGRL1-AS1
SLC19A1 SORBS2 C1orf216 PSME2 AC087521.3 C2orf76 PPIL6 PLAT SOWAHC ENSG00000245768 PRRG2 YARS1 CCNO-DT LRRTM3 UBE2Q2P1 TFCP2 AL355994.3 NME5 CEBPA-DT AARS1 RBM42 KRT8 MYBL1 NCAM1 LOC100128770
ADAMTS9-AS1 LEPROTL1 ZNF235 LOC105373496 CDC20B PUSL1 TAF10 RPL7L1P8 ENSG00000280217 G6PC3 LOC101928014 IRF2BP2 THG1L SLC26A8 GPR157 CAPS ZNF713 MIR106B AC099788.1 CDCA2 PIAS3 SOCS2-AS1 AC134772.1 RPSA TEAD3
SRPK1 IFT70B LTO1 MLST8 ENSG00000235371 LINC01198 ENSG00000273184 ZNF20 SCARB1 ENSG00000244153 PYURF ENSG00000262583 GTF2A1 AJ006995.1 ENSG00000276923 ALKBH6 OSR1 IQCN AC020910.5 PCNX4-DT CEP170 RNA5SP181 ZMYND12 LINC01429 AC010735.2
STEAP1 MISP LOC100419562 PARP1 SLC39A1 NAA20 XXYLT1-AS1 AC002310.4 RNASET2 EME2 C17orf67 IL17RA DIAPH3 IL2RB GDI1 RETNLB CCDC6 WDR82 MIR4428 CAMKMT FAUP4 AC103952.1 SAFB AC026470.2 TMEM161B
PLA2G6 LINC00602 ACSL4 AC034102.4 OSGEPL1 CTDSPL2 TGFB3 CDCA7 IL18RAP NBR2 ERO1B AP3D1 CASZ1 ENSG00000205625 SUMF2 ENSG00000251279 ENSG00000278914 AC010504.1 EIPR1 PHAF1 RPP38-DT TMPRSS4 STAP1 NARS2 ENSG00000261427
TMEM101 PLEKHG1 CEP192 SNRPD1 ENSG00000275069 CCDC32 CALHM3 UNC13B RIPK2 RMND5B ENSG00000259301 SFXN5 AC114271.1 TYW1B SLC39A6 ALKBH2 PELP1 C19orf47 FAM110B LSR LOC124904986 ENSG00000256448 XPR1 RAB17-DT C4orf54
IRF5 AL121578.3 STYK1 CHMP2B ZNF687-AS1 ENSG00000234282 AJ009632.2 DDX39A LOC100421468 ENSG00000229046 LINC02293 GLYATL1-AS1 OSBPL10 ENSG00000259316 ENSG00000249776 ATP6V0D2 IZUMO4 HLA-DRA AC005342.1 ENSG00000196605 CLIP2 MTX3 BCCIP FGL1 HCG25
SLC35D2 MINDY3 AKAP7 DSCAM-AS1 EIF3E UBXN11 MFAP4 ISY1-RAB43 ZNF747 WDR97 FCER2 CYBRD1 AL512306.3 DHCR24 GPR89P FBXO9 NDUFA13 EIF3H FAM110A ENSG00000254140 TBC1D1 FABP7 ENSG00000279602 ODAM TTC16
ENSG00000224321 D2HGDH PKN2 ENSG00000269749 CRIP2 BX323046.1 MIR5089 ZNF689 MIR548H3 QPRT TENM4 FASTKD1 KRT17 RN7SL170P ENSG00000273255 PUF60 TPI1 HDHD5 AP000879.2 MFN2 PDE4C AP000426.1 MSRB1 EEIG1 LINC01258
PSMD7-DT PEX10 ITPRID2 ENSG00000230157 NEURL3 LINC01291 TPD52L1 ENSG00000154874 SYNJ1 LINC00665 RN7SL38P AC011481.1 MINPP1 LYSMD4 LOC105371574 IGHV3-30-2 KHDC1-AS1 SNORD48 RPS10P6 CTNNA3 RNF212 RNU6-957P CYP4F3 PDCD10 PLSCR1
ENSG00000124593 LOC101929270 PPFIA4 CRYGS SOX6 B4GAT1 COX7C CAPN15 ENSG00000230258 LINC01829 CDKAL1 CDHR1 AL357078.1 LINC00680 TRAP1 AC010997.2 ENSG00000242242 PHLPP1 RPGR LINC02898 CCDC91 GCN1 ABHD11 ENSG00000230555 RALGAPB
SPINT2 FMR1 MTCO1P14 GSTO1 ENSG00000255966 MC3R CDC42EP3 ZNF444 AL450344.3 ENSG00000263627 OFD1 SFRP4 RAD51B C1orf226 NLRP4 INTS1 MIR7977 WDR27 KIAA1217 MIR1538 KDM8 TRPM2 LINC02716 AC090791.1 ZNF8-ERVK3-1
CDT1 PSMD14-DT LINC01572 LINC01029 SNX11 SUSD4 ASCC3 NR2F1 C11orf58 AL592431.1 ZNF724 ACTR6 CETN3-AS1 ENSG00000183674 HMGB1 CASP9 ENSG00000260413 ZNF785 TLCD5 CFAP263 CDC42SE2 NUP62CL ATP8B3 SSU72-AS1 HABP4
COLGALT2 CALR TNFSF14 HSP90B1 UQCRFS1-DT SNORA26 KLC2 DNAJC3-DT RN7SL19P TM4SF19-AS1 THUMPD2 PARGP1 ENSG00000279368 BUD13 FARP1 KIF4A ITGAE AL109945.1 CENPS ZMYM2 ENSG00000280778 ABCC11 PRORSD1P CTDSP2 KLF4
ZNF517 G2E3 ENSG00000229167 LINC01909 AC009102.1 ENSG00000111850 ENSG00000239523 FGGY AL139288.1 KLF2-DT RGS20 S100Z RNMT FBXW8 SOCS3 RTN4RL2 THBS3-AS1 ENSG00000256972 UXT H3C7 RNU6-344P DIPK1C RNU6ATAC TMEM44 ENSG00000167774
TBK1 PLIN2 ENSG00000249740 ENSG00000267179 VAPA SLC25A11 ZNF843 GALE LINC02987 HUWE1 PRELID3BP5 MKI67 PLEKHO1 GOLGA2 DPF2 TCTN1 PDGFRB STIM1 LINC01585 CNPY2 AC099063.1 BAZ1B SIN3B KIAA0825 AC067817.1
AL731577.1 SACS KDM6B MTG1 PEX39 ST7-OT4 SNORD60 TDH NEPRO-AS1 MYL9 ENSG00000226158 PML VPS8 LINC01111 PURA FCHSD2 MT1F ZNF737 LOXL1-AS1 RNU6-678P TMEM123-DT RNU6-1008P H2BC15 CCDC30 SYNE1
MIR4500HG CHD4 IQGAP2 ENSG00000259513 AL136131.3 SRSF6 TMEM14B CPA3 ARHGEF17 ATXN1 CCN3 GRAP2 ZBED3 ZNF230 PHGDH PIK3CG MGST3 AKT3 RTEL1 ENSG00000253507 KIR3DX1 NLE1 UST LMLN AC009126.1
KIF20B MAX FAM133B RNU7-141P NSD1 ZBTB20 TSPAN17 ZNF41 ABCA8 FRMPD2 NCAPD3 ATP5PD PSMA3-AS1 MKRN3 PRAME-AS AL591222.1 ENSG00000257818 CLIP1 ENSG00000278513 RAD52 ZFHX4 AC114489.1 MYG1 PRKG1-AS1 CFAP92
RPLP0 AC074029.3 ZNF529 EXOC5 OTUD4 AP000769.2 ENSG00000280139 SYN2 ENSG00000269303 ATP13A2 AL391834.2 NOL10 RSU1 KMT2D RNF185 ENSG00000232909 IL5RA TENT5D AC021979.1 QTMAN NMT1 AARSD1 ENSG00000259363 CITED4 FAM78A
SFT2D1 FOXO3 HSD17B11 CNST EEF1G HEPACAM2 IGF2BP2 SLC25A37 LRFN2 NUP160 MAGED1 MOSPD2 ENSG00000280530 CTTNBP2 EPHA4 AC022784.2 DNAAF4-CCPG1 USB1 TMEM102 AC073508.3 RPS19BP1 FSIP1 LINC03064 EAF1 DHX57
H2BC27P TUFM LHPP TTC5 HEMGN ENSG00000265342 TPRXL TBC1D31 ENSG00000250740 AC004241.2 ENSG00000256950 BCAP29 NUDCD3 DGKG PRKCE THPO PARP3 CCHCR1 SH3TC2-DT FANK1 GAS7 ENSG00000279491 TOGARAM2 NQO1 DTX3L
HMGCL RIPK1 ENSG00000258645 RN7SL346P NNT COL4A3 LYRM9 CD300LG CEP19 SELENOOLP RGS3 PRNP GADD45B MAGOH-DT CXCR4 AC105345.1 KANSL2 AC084346.1 MYO1B C1orf116 TAFA2 HSPBAP1 UBE4A BAIAP2L1 ZNF84-DT
BDKRB1 RTN4 SLU7 RN7SL736P MIR4736 ENSG00000267737 NIFK GPX2 MRPL12 UBL5 PCCB AL021408.1 DCTN4 SLCO4A1 TEX14 TNKS2-DT LRRC47 AC020765.2 LRIG2-DT RDH10-AS1 ZNF671 LOC112268136 NINJ2 CATSPER1 KPNB1-DT
PA2G4 AC008507.2 ZNF648 ENSG00000225914 NDUFB3 AC091045.1 LINC02018 TBC1D30 FYCO1 GET3 ENSG00000281635 BAK1 EPC1 IL7R COL1A1 KNSTRN MRPL30 AC079384.1 ATP6V1H ENSG00000277922 MBNL2 WRAP53 CCDC13-AS2 MPP4 LINC00635
ATP6AP1-DT ENSG00000224366 LINC01159 SLC38A7 ENSG00000226912 GNA15-DT HOXB6 CCL3 RNU4-18P ODF2 AC064801.1 SNORD84 SCAMP4 AC097532.2 PPP2R1B BCL2L15 UBE2V2P1 AL691420.1 MAP1LC3A CYP39A1 ATP5F1E YY1 DNAAF11 ENSG00000248288 OR52U1P
ENSG00000260905 AC004241.4 AC126773.3 TMEM141 RPS10 ATP5PO ENSG00000228323 PDCD7 ENSG00000276398 C2CD2L ENSG00000267287 IQCB1 BCORL1 TAF15 TMEM17 ENAM CENPO ENSG00000237193 ZNF576 ABCC12 LINC02669 SS18L1 CDC37 AJ003147.1 DPM1
CPVL ENSG00000214189 AC092068.1 ENSG00000275634 PIGZ ENSG00000267530 PDLIM5 SKP1 SNX17 ENSG00000274915 PPIG TMEM177 RAB11FIP1 TAF4B NPC2 CPAMD8 AL121845.4 STAG3L1 LOC100129554 PITPNA-AS1 TTLL6 ADGRG1 LINC02102 ORC3 IPO5
PHEX-AS1 MAPK4 POLR2J GFY HESX1 ENSG00000152926 BBS4 PTGR1 ARF5 GNAO1-DT NAA80 RPL10A SNORD83B B4GALT1-AS1 WHRN KIF21A ARHGAP26 GCNT2 ENSG00000270714 ENSG00000253605 ZNF91 LMO7 LUC7L2 CAGE1 GPR155
MLF2 FAM50A RILPL2 DENND3 CCNT1 NCBP2L PCDHB6 RASSF8-AS1 MIR324 RAPGEF6 MEGF8 AC019209.2 LINC02029 SOX15 CFH TMEM192 SUGT1P4-STRA6LP PLAG1 HIVEP3 ORC6 TRPM7 HIGD1A MIR1224 YIPF6 RPRD2
ENSG00000261884 PMS2P3 PCSK1N LINC01293 DYNC2I2 ENSG00000279235 C3orf36 SLC25A23 FGD1 VSTM2L ENSG00000237352 AMZ2 A2M IER5 CEP120 LINC00229 CSRP2 STARD13 CCDC158 BCL10 PIP5K1C ZNF98 ZNF619 PHYKPL ERC1
OCEL1 ENSG00000279641 MTERF1 ARID4B FBXO21 DLG3-AS1 UBAP1 PGAP6 AC005841.1 MIR4664 PCSK1 LOC100422399 DNAJC16 GK MAG ITGAV CCDC97 ENSG00000266943 CSRNP1 DPYSL2 IBA57-DT DYRK2 SNORD114-17 COQ10A ENSG00000251604
TPI1P2 ZNF410 CNGA4 CIZ1 TCP11L2 AP000347.2 DGKQ ENSG00000250529 ENSG00000274500 NR1H2 FHOD3 ENSG00000249372 SECISBP2L DPY19L2P3 MCM10 AIMP2 ENSG00000254762 REM2 SMYD2 AL139246.4 AC007950.1 LRFN4 CDC42EP2 GAPDHP16 ANKRD22
ENSG00000264138 TMEM39B ENSG00000238246 MIR3178 CCDC88A BBOX1 LMOD1 ABI2 ENSG00000280129 DFFB ATP5MG MAP3K2 AC009961.1 PTPN4 CLYBL KRT5 ZNF331 NEMF NFKBIA TMEM150A TTPA NOC4L AC079075.1 ITPR2 ENSG00000279753
AC020978.4 ZNF33B RNU6ATAC38P HOXC5 ENSG00000272057 FKBPL ENSG00000256837 ENSG00000250771 RPS9 PIP5KL1 MED23 HOXA5 YIPF4 AC008897.2 CYREN CFAP410 ENSG00000227038 GLRX5 LINC00871 TAF1A-AS1 DENND1C ZNF580 CNOT8 BOLA3 CRY2
MIR4531 SMAD6 SENP2 MIR4295 DGKD AC244090.3 TRIM65 AL049796.1 NUP85 MC5R CD276 MIR378H CDIN1 IVNS1ABP PRRC2C ENSG00000228327 SAP30BP-AS1 BCL2A1 PDSS1 NR4A3 RAB33A LINC00620 MRPL19 DESI1 MYL11
CSAG4 BTBD3 CPSF2 RHEBL1 LINC01227 TRMT11 C1QL4 CIBAR2 NCKAP5-AS2 AC117394.2 LSAMP ENSG00000263585 CDK18 AL353771.1 NATD1 AC011731.1 ENSG00000214761 HOXB8 LOC102723413 EOLA2-DT CCNL1 CARNMT1 MTCP1 PSME1 INTS13
PRPF38B ERLEC1 ENSG00000279692 IRAG1-AS1 LAMTOR4 C11orf98 POP1 CFAP69 UQCRQ KLHDC1 ENSG00000250330 TMEM135 ENSG00000261886 TFAP2A ARHGEF3 MYORG GEMIN4 RN7SL472P LMO4 ENSG00000232493 CTNNB1 CRYAB PPP2R5A BBS5 ENSG00000242337
ZNF321P AL117341.1 ENSG00000274760 AL158817.1 TEX264 LOC105370777 SEH1L COA6-AS1 ENSG00000264300 ADAMTS1 RBM19 CYP20A1 MTMR8 AP2B1 NRBP1 MAP2K1 SBF2-AS1 DANT2 AC005703.1 ICMT-DT PRRT2 ACSL3 NXN AL008726.1 ACTN1-DT
FUZ GPI PPCS FAM86EP ZNF43 SNAI1 MAP3K11 CLBA1 PIP4P2 MZT2B CLDN23 GPATCH2L CCDC93 MED21 COPS7B ZNF598 FIS1 LINC00112 HLA-DQB1 ZNF767P LST1 WDR44 WDR24 NCOA4 SF3A2
ENSG00000232486 TBC1D3P1-DHX40P1 SESN1 GBE1 SLC4A7 NDRG4 C1GALT1 SNHG29 RYR2 ALG11 AL353708.3 RBMX2P1 COMMD5 GCFC2 GOSR1 AL080317.1 ACACA FUCA1 PSMD8 MIR4421 MED7 INTS2 AZIN1 ENSG00000259023 TRIQK
PTPMT1 PDE11A NDUFB1 VPS35 LSMEM1 STOML2 RNASE7 SFN STYX AC015802.4 DKK2 LOC105375903 GPBP1 MLX AL122017.1 AC108142.1 CUL2 ENSG00000233975 DKC1 SSTR5-AS1 ZFAND3 COX15 CHUK UBR1 PLAC9P1
AC008735.1 AC011933.4 RAB3D AC135048.2 ENSG00000279259 ZNF772 DICER1 BRPF3 WDR13 SRXN1 ENSG00000280104 GART CFAP68 UMODL1 NREPP2 AC025752.1 EML2 ZNF75D GPM6A BIN3 ATXN2 ENSG00000238058 AMZ1 C19orf25 HYOU1
FAM157A RNA5SP442 ADM POLE3 NMNAT1 RN7SL75P KIF18B WASHC4 QTRT2 ZNF320 ACTR3B STAG1 LINC01794 HIP1 ACY3 ENSG00000283155 CATSPERG CSTF3-DT NRP1 GLYATL1 GPR87 TIMM44 CSGALNACT1-AS1 PDZD2 FGFR4
STK25 LSM5 ENSG00000262879 PMP22 LSP1 FAM234B SGIP1 TP53TG5 HIST2H2AA3 HBG2 LINC01093 USP11 U62631.1 RPH3AL LINC02901 RDM1 AC087388.1 TFE3 WDR47 DYNC1LI1 ENSG00000166848 RPL30P1 ENSG00000260608 MALSU1 SEC11A
AC015712.4 RABIF C22orf39 PRIMA1 TRAV3 SLC25A24 AP005329.3 AGBL3 ENSG00000240373 SNX16 ZNF594 PCNT SP3 ENSG00000230216 ENSG00000269038 JMJD1C LINC02870 FANCB WNK3 ENSG00000234323 AC007491.1 PCMTD1 EIF4E CD72 GPX1
NAB1 FBXO43 TMT1A PSMF1 ZFHX3-AS1 SLC25A18 AP006621.1 RNU1-140P STX18 TYMS INPP4A AL137027.1 ENSG00000258665 ENSG00000241383 NCBP2AS2 ENSG00000233858 CLN8-AS1 ENKUR FKTN-AS1 MMP13 ENSG00000237775 PITPNB SVBP ENSG00000257512 AC008686.1
TRABD ACBD3 ZBTB22 KLHL5 SYAP1 TBL2 LOC124903629 DARS1-AS1 SCN9A WBP4 TRDMT1 UBR2 EBP KLHL18 AP000474.1 CFAP90 MFSD1 ENSG00000237947 AL121820.2 TSNAX-DISC1 SH3BGRL NOCT ASCC2 NOTCH1 LPIN1
PIERCE1 ARHGAP30 VTRNA1-3 RUVBL1-AS1 TMED1 APOBEC3B CATIP-AS1 TAB1 FILIP1 ZNF280B RPL13A MRPL52 STX4 NID2 FAM162A FGF1 RAD9B ENSG00000227706 HJURP ENSG00000251003 SLC20A1 FBXO45 ENSG00000273167 FNDC4 MXD3
AC005920.2 ANKRD13C-DT CTNNA1-AS1 PPP1R14B-AS1 TK1 ZNF114 ENSG00000203709 DOK2 RNU7-156P PLEKHG4 RPL26 PLA2G4C PPP3R1 LOC100507053 MIR1289-1 VGF LOC101929657 CNPY4 MED13L DPYSL3 OBP2B MANEA-DT ENSG00000271853 SLC2A1 SELENOH
LOC105373974 LRRC57 CHFR LINC01890 ZFYVE26 SENP1 DRC8 AL109914.1 ENSG00000226972 RPL8 TMCC3 CBFA2T2 VSIR AC105105.1 KATNBL1 AL109807.1 RAET1E GNPDA2 MPC2 NSMCE2 TNKS2 UQCC1 ENSG00000234789 LINC03009 ENSG00000277040
ENSG00000227540 ENSG00000218772 ACADVL ENSG00000261485 SMAD3-AS1 ILF3-DT TMTC1 SFMBT2 GPR3 ENSG00000258529 MYO15B OPN3 CYP4B1 AK5 ENSG00000247570 RAB11FIP2 ENSG00000225978 AC100830.2 ANP32E EXOSC4 RASAL1 ENSG00000255517 PRR14 MIR4674 MRPL44
HMGN1P32 ENSG00000277444 MRPL10 ENSG00000235298 RPL14 ENSG00000268510 ANKRD17-DT ENSG00000223398 RCBTB1 CFAP45 ATE1 RPS27A TXN2 PHKA2 BCL3 EDNRB SMG9 PANK4 TMED8 TAB2 LINC01629 FBXL18 IER3IP1 ENSG00000219487 MFAP1
C6 IPO9 MPI ENSG00000262728 FASTK CINP RMST PDPK1 DNAJB9 DNAJC7 RNU2-2 NXPE3 RPL17-C18orf32 RAD23B AC013509.1 AC135279.4 ENSG00000178882 DPY19L2P2 MLF1-DT IAH1 SEC22A N4BP2 BLTP2 NSFL1C RNU7-54P
DDX21 KIF3B REL-DT H4C4 MIR6715B STT3A OVOL2 SAMSN1-AS1 SLC25A43 KDM3B TMEM184A AC100778.1 NIBAN2 LSM11 GOLGB1 PPP4R3A AP000864.1 COPG2 MED26 RNU6-563P ALKBH5 METTL6 ENSG00000196295 ARMH4 ENSG00000259380
CD46P1 LOC105375523 ATP1B1 FIBP RN7SKP12 ENSG00000271526 KIAA0753 HIBADH NDUFAF7 ENSG00000215110 PDCL AP1S3 ZNF569 RNU6-223P ABCA5 C21orf58 RUSC1-AS1 SYT8 DDHD1-DT AC099524.1 AC142472.1 AL121906.2 TMEM168 AP001469.3 MIR4505
ZBTB11 RN7SL832P SMG7 GNA14 PNCK ABCC5-AS1 KIF18A IER3 RPS3A TMEM79 LMO1 SMIM14-DT TMEM203 PRAME LINC02945 SPRY1 WDSUB1 CPNE8 ENSG00000226747 GTPBP2 SPIN2B NMD3 CPSF4 RPS7 CEP85
ENSG00000235420 RPP40 LINC02432 POLG PTPN6 PHLDA2 IRAK2 ICMT CDKN2B-AS1 MIR3143 VIPR1 PLCXD1 SAP30 PIF1 MARCHF9 PHTF2 BLVRA EVI5 ENSG00000177738 H2BC7 LOC100289230 TRIM7 AMN1-AS1 ENSG00000277511 RHBDD1
RNA5SP74 ABCA15P ENSG00000260774 ZNF318 PARP12 ENSG00000228700 ENSG00000272145 COX7A2 PDCD11 TXNDC9 FXYD3 PARD3B EPC1-AS1 SNORD114-2 PLEKHB1 TPRKBP1 ADGRF4 ENSG00000272384 RSBN1 TRIM47 ZIC1 ENSG00000268858 ANKRD13B ENSG00000229922 LINC02363
ANAPC5 GNE ZNF226 ERICH1 ENSG00000266929 SCARA5 CCDC71L LINC01278 SNORD24 CCL4 PTPA NAPA ENSG00000260430 CRELD1 POC5 TRIM36 ZNF397 SLC25A20 PTBP3 AKAP12 OXR1 PRKD2 SMIM15 MTRFR NELL2
ZNF800 MT-TL1 SCPEP1 CCDC137 ENSG00000243810 NOA1 MIR4492 UFSP1 C9orf72 AHNAK KANSL1-AS1 DAB2 EIF3A CYTH3 OLFML2A ENSG00000281501 EPB41L4A UNC45A DUSP7 NICN1 UBR5 RAB25 LOC100996437 CTNS FBXO25
RPS6KC1 ENSG00000279306 AL158152.2 SNAP47 CXCL2 LGR6 LINC02759 RNF183 ENSG00000228477 ZNF143 DNAI4 DMTN ZDHHC18 ENSG00000272657 PHF7 IQCH-AS1 UBE2J1 ENSG00000272679 ENSG00000259155 AC023137.1 ENSG00000272205 ENSG00000228624 ENSG00000250705 ENSG00000272459 SOX5-AS1
RNF157 ENSG00000188002 DNM3 P4HTM TAOK3 ENSG00000260031 RASL11A CYB561D1 UBXN2B ISLR2 ZNF213-AS1 E2F8 UFL1 UCHL5 MLF1 LINC01999 FAP Z82244.2 MRPS5 TASL SCAPER ENSG00000272645 ARLN ILK TAF4
RNA5SP456 VPS25 ENSG00000177337 OVOL1 AC015878.2 PLCG1 CLSTN2 AL512598.1 PEX13 ENSG00000100101 TBC1D5 TPRKB PSMD4 ENSG00000283263 SON IFT56 ESR1 WAC EPM2AIP1 MFNG TNFRSF10B-AS1 SNX2 C6orf89 DUSP12 AL031663.3
ENSG00000176912 AC004771.3 ANAPC2 NPAT ROPN1L ZNF213 VARS2 PPP4R4 CPED1 HLCS RNF139-DT LOC124904613 KCNH8 CWF19L1 CDH26 WWOX HS1BP3 LINC00184 AP2A2 TAL2 AL160408.3 BACC1 RAB6C-AS1 MED12L HDAC10
UGT2B15 SRR AC005229.4 TMEM268 RCL1 BABAM1 ENPP3 PDXDC2P-NPIPB14P FCSK ENSG00000258503 KLK10 ORAI1 COX4I1 ENSG00000259059 RASL10B RNF130 LINC01586 ZNF793 ENSG00000266575 AC087280.2 ZNF813 CERS4 CCDC125 TM2D1 SVOP
FMN2 SMC1A CRTAM ENSG00000257830 AXL SPP1 MTHFD1LP1 NKRF LINC01270 ENSG00000278982 TACSTD2 YY1AP1 MIEN1 IFT70A AC092468.1 IL1R1 AC000035.1 CD44 EXTL3 ENSG00000277524 INTS15 ENSG00000256030 GPC6 ENSG00000271727 KIF27
RAB11B ESD AL049612.1 GGA1 RNF144B AC074194.1 LRRC42 FBL SH3BP1 C14orf93 AC093248.1 HAP1 VIPAS39 WASHC2A LUC7L ENSG00000261645 ENSG00000116957 KRTAP21-3 GATD1 HIVEP2 FAT1 ARL14EPL GCNT1 TBC1D2 EMX2
RPS25 TCEANC2 RNU6-268P SLC7A7 GOLGA1 BTN3A2 ENSG00000228095 MYO9B ORMDL1 DNASE1L1 CNEP1R1 AP005120.1 ZNF184 WNK2 GARIN5B SLC2A11 ZNF627 GXYLT1 ZNF582 LRRC75A ZNF8 NGDN ENSG00000226212 CCDC86P2 CENPL
CENPT PDZD11 AC113608.2 MPPE1 LDLRAD3 MIR181C ACTN1 COX7CP4 ENSG00000270347 RPL34 ILF2 PHLDB2 H4C3 G3BP2 RBM14-RBM4 FAM117B MS4A4E RPSAP31 ARFRP1 LOC112268176 GYG1 LRP4 DDX47 ENSG00000251357 SMAD3
CRY1 AC016738.1 ATP6V0B AL353803.4 LINC01978 HACD2 ENSG00000278678 ZNF581 EARS2 MAPKAPK5-AS1 MIR1343 ZNF7 KDM4D ENSG00000250290 ZNF343 DAG1 CASC3 DORIP1 PRR16 SETMAR ADPGK SSR3 NINL RIMS1 ENSG00000257146
AL512625.2 MGME1 FHL3 SEMG2 RPL18A GSK3B PDE4DIP TSC2 LGALS8 CFAP70 NPPB OIP5 SPAST ZNF107 UCP2 GLIPR1 HOXB5 PAFAH1B1 TSGA10 MTA1 TRERF1 AVL9 AC023051.1 PPP1R13L C11orf91
DDIT4-AS1 HEXIM2-AS2 ENSG00000233836 METTL9 OVOS2P DALRD3 ZNF451 SLC12A1 SLC9A4 MIR4662A GAB2 NUP42 SNHG17 LCMT1-AS1 TULP3 LRFN3 COX10 PRPF8 LOC105369167 VANGL2 THYN1 ENSG00000237126 RPL37 TH CCNA1
VPS13D WNT10A OLIG1 YWHAB OR7A5 AC012363.2 LCA5 AL133481.1 H2BC14 EPS15L1 AC114803.1 BRI3 UBA2 MRPL27 LMTK2 DHRS7 ERCC6L2 GPR34 AC135048.3 SMYD5 AL353708.1 ENSG00000235214 TEF STX1A FTH1
HASPIN ZNF639 CNOT11 SFXN2 MIR3188 OSBPL3 FAM219A REX1BD MOSPD1 TRAJ11 UGP2 TNXB ENSG00000064489 HAUS3 TAOK2 G6PD H2BC9 BNC2-AS1 ATRX MLEC ENSG00000255270 LINC00504 MARS2 BTBD7 ENSG00000275386
RTP3 ZNF575 MPP7 H2AZ1 ZC3H12D DNAAF10 RASSF1-AS1 SLC12A8 ENSG00000162840 SERTAD1 COL27A1 AC005856.1 AL357314.1 GRIP2 AC040170.1 ZDHHC1 ARHGEF7 CETN2 C12orf57 ENSG00000262691 ABL2 MT-TT FAM86B3P ADAR NXF1
LINC01273 PDZD9 CHEK2 LRRC49 IGSF11 GPT2 ANG SGSM2 ENSG00000260057 APP MPEG1 MIR3180-4 WDR89 DEPDC7 MYEF2 RN7SKP192 ATAD2B TDRD3 CBR4 PRPF39 ENSG00000240677 ITPR1-DT STRADA AC127002.2 GLOD4
LOC101929698 ENSG00000258677 ALG10 DHX40 H2BC13 PSAT1 TGFBRAP1 MEIS3 ENSG00000273154 VOPP1 IFI30 AC005609.4 BUB1 ZNF85 XAB2 RND3 TMC5-AS1 TMEM41B HILPDA-AS1 WWC2-AS1 JKAMP SMARCD2 LOC124900352 SLC22A11 SCN2A
BNC2 FAM151B ENSG00000227685 PARL LINC02569 MPDU1-AS1 OSGEP AC027644.3 AC073046.1 ZNF551 SEC22C TBC1D4 AC068790.6 F7 DYNLT4 KIAA1671 VAMP1 FAM193A EPN1 ZNF335 MAPK12 MTUS1-DT FKTN CISD3 ADRA1D
CPEB4 LINC00870 TRAJ7 ZNF317 ENSG00000276718 SLC38A4-AS1 AL139384.2 KLHL11 SCAF8 LYZ TRPC4 TOPORS SPHK1 LOC102724023 AL034428.1 SNX33 HLA-A FAF1 H2AC11 LOC101928893 EPB41L3 ENSG00000281571 AC067750.1 AL049594.1 GPR137B
STK35 ARMH1 CEBPZ FAM120B HIRAP1 METTL1 CLCNKA MISO1 RRM2 ENSG00000259441 CFAP54 ETS1 JUP PRADC1 AP005264.4 ZNF225 CIBAR1 SLAIN1 MGAT4B LOC101927018 ATP6V0CP3 H2BC4 MFSD6 C17orf113 BTRC
SNX3 RGMB REPIN1 ENSG00000250247 TFG WDR33 ARHGAP27 HMGN3-AS1 DNAAF9 RPAP1 CDH22 TCF19 WDR7 LOC124906892 ZNF556 NUDT19P5 TMEM245 ENSG00000279879 PPIA STK16 CAMTA2 ENSG00000234784 AC025442.1 ENSG00000218976 ZNF280D
AL139424.1 UBE2Q2 ZMIZ1 MGRN1 DIMT1 ENSG00000233108 TSPYL2 REST MPDU1 ABL1 UPK3B TSC22D4 TDRKH-AS1 CHRM1 ALKBH3-AS1 RRAS2 CDYL-AS1 ENSG00000276418 HOXA10 RPL7AP26 MEX3C AC091212.1 LOC124904039 AL049775.2 WDR83OS
LINC01271 ELOVL1 IGLV6-57 ENSG00000264545 ENSG00000252409 PLAGL2 RPL23A ENSG00000176882 AC011005.4 HAPSTR1 DESI2 PCBP2 TTC23L-AS1 ENSG00000230185 CMPK1 GABARAPL2 PDIA4 NOP2 ZNF28 DENND6A-DT SPI1 AC108868.2 AC048341.2 CTB-1I21.1 ENSG00000253981
HEIH ENSG00000277072 VPS36 RPN2 AL161638.2 GET1 TSLIG3C EPS15-AS1 SKIC8 SLC10A3 ARTN ILF3 AL022157.1 YWHAG ETS2 COA6 GRAMD1C MTFMT ITPR3 SYNM SPNS1 ENSG00000267422 FSTL5 ENSG00000202260 AC003092.1
